Organism: Caenorhabditis elegans
Source: WormEnrichr library GO Biological Process 2018
Set type: genes annotated to a Gene Ontology biological process

Genes (12):
- egl-3 (Neuroendocrine convertase 2)
- egl-30 (Guanine nucleotide-binding protein subunit alpha)
- unc-29 (Acetylcholine receptor subunit beta-type unc-29)
- unc-73 (CRAL-TRIO domain-containing protein;DH domain-containing protein;Rho guanine nucleotide exchange factor 26;Triple functional domain protein)
- gar-3 (Muscarinic acetylcholine receptor gar-3)
- sphk-1 (Sphingosine kinase 1)
- rho-1 (Ras-like GTP-binding protein rhoA)
- aex-1 (C2 domain-containing protein aex-1)
- mef-2 (MEF2 transcription factor homolog)
- egl-21 (Carboxypeptidase E)
- egl-8 (1-phosphatidylinositol 4,5-bisphosphate phosphodiesterase;1-phosphatidylinositol 4,5-bisphosphate phosphodiesterase beta egl-8;Phosphoinositide phospholipase C)
- aex-3 (MAP kinase-activating death domain protein)

Set: regulation of acetylcholine secretion, neurotransmission (GO:0014056)
